cristae formation
Arabidopsis thaliana, Gene Ontology annotations

The assembly of cristae, the inwards folds of the inner mitochondrial membrane.

Identifier: GO:0042407
Parent terms: is a inner mitochondrial membrane organization
Aspect: biological process
Evidence codes: IBA biological aspect of ancestor; IMP mutant phenotype

Genes annotated directly (2):
- AT4G39690 (MICOS complex subunit): involved in, IBA
- SYCO ARATH (Cysteinyl-tRNA synthetase, class Ia family protein): acts upstream of or within, IMP PMID:21135240
